Set: sepsecs
Organism: Homo sapiens
Source: Harmonizome dataset GeneRIF Biological Term Annotations
Set type: biological term
Association: gene-biological term associations from literature-supported statements describing functions of genes
Measurement: association by literature curation
Sep (O-phosphoserine) tRNA:Sec (selenocysteine) tRNA synthase. The amino acid selenocysteine is the only amino acid that does not have its own tRNA synthetase. Instead, this amino acid is synthesized on its cognate tRNA in a three step process. The protein encoded by this gene catalyzes the third step in the process, the conversion of O-phosphoseryl-tRNA(Sec) to selenocysteinyl-tRNA(Sec).[provided by RefSeq, Mar 2011] (NCBI Entrez Gene Database, 51091)

Genes (2):
- SEPSECS (Sep (O-phosphoserine) tRNA:Sec (selenocysteine) tRNA synthase)
- SEPHS1 (selenophosphate synthetase 1)
